Rfx3 (regulatory factor X, 3 (influences HLA class II expression)) (part 1 of 2)
Mus musculus, UniBind robust binding sites

Method: ChIP-seq peaks with a well-placed motif match, within 1000 bases of a transcription start site; from most of the collection's experiments

Genes with a site, most supported first (3077):
St18, ENSMUSG00000079671, Ppp1r42, ENSMUSG00000095780, Cspp1, A830018L16Rik, Gm29283, Tram1, ENSMUSG00000095853, Eya1, 4930444P10Rik, Efhc1, Lmbrd1, Arid5a, Lman2l, Ankrd39, Actr1b, Gm33533, Vwa3b, Inpp4a, ENSMUSG00000102231, Tsga10, Gm26805, Lipt1, Creg2,
ENSMUSG00000097083, AI597479, Tgfbrap1, Dnah7b, Dnah7c, ENSMUSG00000101702, Gm17767, Akap19, Mars2, Aox1, Tmem237, ENSMUSG00000097573, Ica1l, Abi2, Pard3b, Fastkd2, Mdh1b, Plekhm3, Spag16, Pnkd, Catip, Rnf25, Stk36, Ttll4, Mir375,
Cfap65, Glb1l, Stk16, Dnajb2, Resp18, Gm29187, Nyap2, Rhbdd1, Daw1, Gm37925, Dner, Mir5126, Trip12, Fbxo36, 4933407L21Rik, Armc9, Ptma, Dis3l2, Ngef, ENSMUSG00000085420, Drc11, 4930434B07Rik, Gm28199, Espnl, Per2,
Gm28381, Gm19085, Ift54, Asb1, Ankmy1, Crocc2, Pask, Ppp1r7, Ing5, B230216N24Rik, Cdh7, Epb41l5, Ptpn4, Cfap221, Htr5b, Ddx18, Map3k19, ENSMUSG00000099760, Ubxn4, Pfkfb2, Gm29427, Dyrk3, Gm28040, Golt1a, Kiss1,
Atp2b4, Prelp, Gm38140, Ppp1r12b, Arl8a, Csrp1, Tmem9, Gm37759, Cdc73, Apobec4, Arpc5, Rgl1, Smg7, Gm9530, Xpr1, Axdnd1, Tor3a, Cacybp, 4933417C20Rik, Rabgap1l, Ankrd45, Kifap3, Ccdc181, 4930568G15Rik, Mpc2,
Dcaf6, Gm15852, Atf6, ENSMUSG00000053925, Usp21, Klhdc9, Kcnj9, Igsf9, Tagln2, Cfap45, 4933439K11Rik, Sdccag8, Cep170, Drc8, Sccpdh, ENSMUSG00000104520, Sde2, Gm37406, Gm37069, Aida, Brox, Taf1a, Spata17, Gpatch2, Ush2a,
Kctd3, Cenpf, Rps6kc1, Spata45, Nek2, Gm38037, Slc30a1, 1700034H15Rik, Rd3, Rcor3, Gm10516, Gm37055, 4930503O07Rik, Cd34, A330023F24Rik, Gm16897, Akap12, ENSMUSG00000101621, Adgb, Rab32, Fuca2, ENSMUSG00000019865, Vta1, Arfgef3, Gm32926,
ENSMUSG00000111447, Bclaf1, ENSMUSG00000069713, Ahi1, Hbs1l, Tbpl1, LOC139637970, Gm36908, ENSMUSG00000112803, Gm30228, Rsph4a, Tspyl4, ENSMUSG00000046463, Tube1, Fam229b, Rev3l, Traf3ip2os1, Slc60a2b, ENSMUSG00000097890, Slc60a2a, Rpf2, Fig4, Ak9, Smpd2, Ppil6,
Armc2, 1700016J18Rik, Sec63, Scml4, Gm29245, Bend3, ENSMUSG00000111368, Gm35430, Grik2, Gm48123, Ascc3, Fam184a, Hsf2, 4930467K11Rik, Smpdl3a, Gcc2, Ccdc138, P4ha1, Chst3, Gm36750, ENSMUSG00000093573, Npffr1, Gm28447, Kifbp, ENSMUSG00000105203,
Stox1, Rufy2, Ctnna3, Cabcoco1, Ccdc6, ENSMUSG00000052426, Gm22937, Gnaz, Rsph14, Rab36, Specc1l, Adora2a, Cabin1, Gstt2, Derl3, 2610028H24Rik, Gm35721, Adarb1, Gm48178, Tpgs1, Fgf22, Rnf126, Plppr3, Gpx4, Cbarp,
Apc2, Pcsk4, Reep6, Gm15124, Gm15123, ENSMUSG00000089228, Rexo1, Adat3, Scamp4, Csnk1g2, Ap3d1, Sppl2b, Lsm7, Timm13, Sgta, Thop1, Pias4, Matk, Dohh, Mir6913, Celf5, BC025920, AU041133, Gm4924, Nfyb,
1500009L16Rik, Polr3b, ENSMUSG00000097309, Ric8b, Prdm4, Hsp90b1, Ttc41, ENSMUSG00000092686, 1700113H08Rik, Chpt1, Nr1h4, Scyl2, 1500026H17Rik, Actr6, Anks1b, Slc25a3, Cfap54, Snrpf, 4933408J17Rik, Plxnc1, Cradd, Ube2n, Nudt4, Dusp6, Gm34921,
Cep290, Tmtc3, Lrriq1, Ppfia2, Gm29685, Nav3, Gm36935, Nap1l1, Gm28592, Glipr1l1, Glipr1l3, Caps2, ENSMUSG00000111883, Rab3ip, ENSMUSG00000112627, Cct2, Gm32365, Mdm2, ENSMUSG00000112711, Dyrk2, Cand1, ENSMUSG00000111926, Cdk4, Agap2, Dtx3,
F420014N23Rik, Coxfa4l2, ENSMUSG00000040195, ENSMUSG00000087163, Gm23182, Coq10a, Ankrd52, ENSMUSG00000088393, Rnf41, Zc3h10, Ikzf4, Gm26876, Dnajc14, Sfi1, Gm12735, Rnf185, 8430429K09Rik, Gm11945, 4921536K21Rik, Dusp18, Pes1, Gal3st1, Sf3a1, Ccdc157, Tbc1d10a,
Gck, Ogdh, Zmiz2, Nacad, Gm11976, Gm11981, Gm11992, Sun3, 1700042O10Rik, Pno1, Dnaaf10, Wdpcp, Mdh1, Tmem17, B3gnt2, ENSMUSG00000092626, Fam161a, Xpo1, Sanbr, Fancl, Ppp4r3b, ENSMUSG00000086725, Cfap36, Cimip6, Acyp2,
ENSMUSG00000085772, Snrnp25, Npm1, ENSMUSG00000085240, C1qtnf2, Rnf145, Trim41, Cdk2ap1rt, Mgat1, Cdkl3, 9530068E07Rik, Uqcrq, ENSMUSG00000049427, Kif3a, A430108G06Rik, Fnip1, Lyrm7, Anxa6, Mrpl22, Cfap144, Iba57, Cops3, Med9, Med9os, Pemt,
4930412M03Rik, Mir6922, Tom1l2, Drc3, Alkbh5, Mief2, Mir5100, Rnf112, Mapk7, B9d1, ENSMUSG00000060808, Slc5a10, Ubb, ENSMUSG00000087120, Zfp287, Tekt3, Mir744, Zkscan6, Dnah9, Gm12296, ENSMUSG00000085926, Usp43, ENSMUSG00000055134, Stx8, Cfap52,
Rpl26, ENSMUSG00000088910, Tmem107, Per1, Rnf227, Cyb5d1, Naa38, Kdm6b, Nlgn2, Tmem95, 2810408A11Rik, Neurl4, Cldn7, Dlg4, Clec10a, Bacc1, Mink1, Pitpnm3, Txndc17, 4933427D14Rik, Gm57849, Med31, 4930563E22Rik, Tekt1, Gm12712,
Ankfy1, Tsr1, Sgsm2, Mir132, Mir212, ENSMUSG00000106179, Ywhae, Rph3al, Liat1, Cpd, Myo18a, Dhrs13, Dhrs13os, Traf4, Tlcd1, Mir7653, Supt6, Sdf2, Ift20, Tnfaip1, ENSMUSG00000086474, Tefm, Rnf135, 5530401A14Rik, Pex12,
Ap2b1, Ppm1d, Trim37, Gm11491, Ppm1e, Mks1, Srsf1, Gm11508, Gm15893, Mycbpap, Mrpl10, Lrrc46, Gm11573, Gpr179, Cwc25, Cacnb1, Gm20644, Pgap3, Gm25106, Wipf2, Krt10, Hap1, Odad4, Dnajc7, Nkiras2,
Kcnh4, Stat5b, Psmc3ip, Rundc1, Gm27029, Ptges3l, Nbr1, Brca1, Dusp3, Cfap97d1, Mpp3, Mpp2, Gm11585, Ubtf, Bloodlinc, Eftud2, Dnaaf19, ENSMUSG00000092371, Map3k14, ENSMUSG00000078635, Rprml, Marchf10, Cyb561, Gm9910, Dcaf7,
Taco1, ENSMUSG00000085255, Strada, Smurf2, ENSMUSG00000099125, Cacng4, ENSMUSG00000087184, Cep112, Amz2, Prkar1a, ENSMUSG00000087259, Slc39a11, Cog1, 1700092K14Rik, Rpl38, Dnai2, Btbd17, Nherf1, Ush1g, Mrpl58, Jpt1, Tmem94, Myo15b, Erln, Foxj1,
Qrich2, Gm11739, Ube2o, Gm34418, Tmc8, Socs3, Pgs1, Cep295nl, Cbx8, Ccdc40, Tbc1d16, Gaa, Eif4a3, Baiap2, Gm11767, Hgs, Arl16, Mafg, Pycr1, Fasn, Ccdc57, Csnk1d, Rab40b, Dtnbos, Itsn2,
Gm3625, ENSMUSG00000111889, Wdr35, ENSMUSG00000103287, Smc6, Gen1, 4921511I17Rik, ENSMUSG00000097627, Nbas, Mir6387, Gm36495, Cimip5, Ywhaq, Gm4419, Gm47733, 4930480M12Rik, Gm29687, Cmpk2, ENSMUSG00000113616, Myt1l, Prkar2b, Sypl1, 4933406C10Rik, Efcab10, Atxn7l1os2,
Crppa, ENSMUSG00000091007, Arl4a, Arl4aos, Nubpl, ENSMUSG00000064663, 1700031P21Rik, Akap6, Gm46328, ENSMUSG00000112348, Aldoart2, Ralgapa1, ENSMUSG00000046747, ENSMUSG00000092949, Gm46329, Sec23a, Pnn, Fbxo33, Dnaaf2, Nin, Tmx1, Gm46355, ENSMUSG00000113707, Arid4a, 3110056K07Rik,
4930404H11Rik, Gpr135, Pcnx4, Gm48143, Six1, Trmt5, Slc38a6, Sertad4b-ps, Zbtb25, Fntb, Churc1, Atp6v1d, Eif2s1, 9430078K24Rik, Gm30025, Galnt16, ENSMUSG00000097801, Erh, Slc39a9, Gm3693, Slc8a3, Sipa1l1, Gm48242, Numb, Dnal1,
Pnma1, Fam161b, Coq6, Entpd5, Bbof1, Eif2b2, Acyp1, Zc2hc1c, Tmed10, Gm47819, Flvcr2, Ift43, Gm805, Angel1, Irf2bpl, Zdhhc22, Gstz1, Pomt2, Tmed8, Samd15, Tshr, Cep128, Galc, Gm47439, Spata7,
Ptpn21, Zc3h14, Ttc8, 4930474N09Rik, Foxn3, 1700064M15Rik, Gm48296, Trip11, ENSMUSG00000093579, Itpk1, Lyset, Moap1, Ubr7, Gm20604, Gon7, Gm28051, Otub2, Serpina1b, ENSMUSG00000021101, Ak7, Papola, Gm19554, Cyp46a1, Eml1, 1700001K19Rik,
Mok, 4921507G05Rik, Tecpr2, Cinp, Traf3, Eif5, Mark3, 2810029C07Rik, Gm15995, Siva1, Clba1, Cdca4, Crip2, Tedc1, Tmem121, Dync2i1, ENSMUSG00000101814, Dnah11, Itgb8, Asb13, Net1, Akr1c13, ENSMUSG00000053499, Klf6, Idi1,
Gm48574, Gm30239, Gng4, AW209491, B230303A05Rik, Rala, ENSMUSG00000113528, ENSMUSG00000113313, Or2w1, Pgbd1, ENSMUSG00000085788, Zfp184, Gm11280, D130043K22Rik, Aldh5a1, ENSMUSG00000086448, Dcdc2a, 1700092E19Rik, 4930519D14Rik, Prpf4b, ENSMUSG00000113170, Gm47734, ENSMUSG00000114665, Rreb1, Txndc5,
Gm47348, Phactr1, Rnf182, 4931429P17Rik, ENSMUSG00000097375, Fgd3, Gm32834, Diras2, Sptlc1, Gm2762, Sfxn1, ENSMUSG00000025867, Simc1, Prr7, Ddx41, ENSMUSG00000114633, Fam193b, Tmed9, ENSMUSG00000110477, Smad5, ENSMUSG00000098328, ENSMUSG00000098614, ENSMUSG00000098732, Klhl3, Hnrnpa0,
1700066J03Rik, Kif27, ENSMUSG00000114208, Gm34354, ENSMUSG00000114452, Ptch1, Gm30709, Cdk20, ENSMUSG00000113696, Cfap90, Pdcd6, Erap1, ENSMUSG00000086743, Mctp1, Slf1, 2210408I21Rik, Arrdc3, ENSMUSG00000089827, Adgrv1, Ssbp2, ENSMUSG00000082488, Fam151b, Homer1, Scamp1, Polk,
Cert1, Hmgcr, 5330416C01Rik, Tnpo1, Gm35215, Bdp1, Ccnb1, Gm29341, Srek1, ENSMUSG00000042590, Ercc8, Ndufaf2, Ccno, Gzmk, Arl15, Parp8, Emb, Gm17509, Mrps30, ENSMUSG00000097411, Hmgcs1, Nim1k, ENSMUSG00000114369, ENSMUSG00000094634, ENSMUSG00000072723,
Gm26661, ENSMUSG00000114532, Cfap20dc, 4930455B14Rik, Cdhr18, Atxn7, Nek10, Adk, Kcnma1, Gm47906, ENSMUSG00000114288, Gm32224, Il17rd, Ccdc66, Selenok, Glt8d1, Spcs1, ENSMUSG00000115311, Dph3, Oxnad1, 1700024G13Rik, Cdhr1, Dydc1, Txndc16, Gpr137c,
ENSMUSG00000088769, Fermt2, Gm18811, Gm48975, Fbxo34, Gm35166, Tmem260, Pip4p1, Gm49342, Pnp, Pnp2, Traj44, Traj43, Dad1, Abhd4, Acin1, 1700123O20Rik, Homez, Irf9, Tm9sf1, Gm49747, Gmpr2, Nedd8, Sdr39u1, Cpap,
Pspc1, Zmym5, 2410022M11Rik, Cryl1, Ift88, Sap18, Mir3077, Micu2, ENSMUSG00000097303, Mtmr6, Amer2, ENSMUSG00000101797, Spata13, Mipep, Mipepos, Tnfrsf19, ENSMUSG00000115627, Dleu2, Gm37820, Fam167a, Gm48299, Gm41177, Ppp2r2a, Gm47212, ENSMUSG00000114396,
Ccar2, Dmtn, Tsc22d1, 4930431P22Rik, Gm30246, Enox1, Gm49003, Dnajc15, Akap11, Diaph3, Gm33450, Pibf1, Dis3, ENSMUSG00000115821, Mycbp2, Gpr180, ENSMUSG00000115774, Gm27198, ENSMUSG00000115146, Rap2a, Dock9, Prkaa1, Nipbl, Capsl, Spef2,
Npr3, Mtmr12, Myo10, Marchf11, Gm49233, Ropn1l, Gm49208, Laptm4b, Rpl30, ENSMUSG00000115685, Osr2, ENSMUSG00000088786, Spag1, Ywhaz, Gm34529, Ncald, 9330182O14Rik, Oxr1, Ccn3, Enpp2, Zhx1, Gm29394, Tmem65, Rnf139, Gm49356,
Mtss1, Gm41336, Dnaaf11, Phf20l1, Zfat, ENSMUSG00000093387, Fam135b, Arc, Top1mt, Rhpn1, Mafa, Zc3h3, Sack1h, Iqank1, Plec, Hsf1, Bop1, Ppp1r16a, Ift27, Gm49694, Cimip4, Gm49481, Kctd17, Sstr3, ENSMUSG00000116260,
ENSMUSG00000084864, Pdxp, ENSMUSG00000116287, Ankrd54, Eif3l, Polr2f, 1700088E04Rik, Pick1, Gm49486, Pla2g6, Mir1943, Cby1, Fam227a, Gtpbp1, Dnal4, Cbx6, Npcd, Adsl, Sgsm3, Xpnpep3, St13, Polr3h, Smim45, Septin3, Smdt1,
Naga, Mir3080, Ttll1, Shisal1, Rtl6, Nup50, Siral2, Ribc2, Smc1b, Ttc38, Zbed4, Plxnb2, Ncaph2, Lmf2, Shank3, ENSMUSG00000118456, Rabl2, Cpne8, Slc2a13, 4833422M21Rik, Senp1, ENSMUSG00000097150, Ccdc184, Cacnb3, Drc2,
Fkbp11, Arf3, Tuba1a, Gm49450, 4930578M01Rik, Prpf40b, Gm16537, Pou6f1, Gm49492, Slc4a8, Acvr1b, Gm49499, Krt77, Slc61a1, Pfdn5, Myg1, Gm24128, Gm4544, Atp5mc2, Smug1, Cbx5, Copz1, ENSMUSG00000005983, Ift38, ENSMUSG00000103481,
Anks3, Dnaaf8, Smim22, Eef2kmt, Socs1, A930007A09Rik, Clxn, Spidr, Fgd4, Spag6l, Ccdc74a, Med15, 4933432I09Rik, ENSMUSG00000116772, Septin5, Gm49601, Hira, Mrpl40, Gm49744, Vwa5b2, Gm49748, Senp2, Rtp1, ENSMUSG00000116581, Acap2,
Gm49736, Gm15703, Pigz, Gm49731, Pigx, Cep19, Dynlt2b, Iqcg, Rpl35a, Lmln, ENSMUSG00000086324, Csta2, Eaf2, Golgb1, Gm49599, Cfap91, Igsf11, Gm36742, Ccdc191, Qtrt2, Zdhhc23, Gramd1c, Cfap44, Tagln3, Ift57,
G730013B05Rik, ENSMUSG00000022639, Cblb, Rpl24, Gm28037, Zbtb11, ENSMUSG00000102101, Arl6, 4930547E14Rik, Epha3, 4930453N24Rik, Hspa13, Cxadr, Jam2, Urb1, Cfap298, ENSMUSG00000116607, A930006K02Rik, Gm49626, Gm49625, Son, Gart, Itsn1, Cryzl1, Gm29805,
1700029J03Rik, Setd4, ENSMUSG00000116947, Hlcs, Dyrk1a, Kcnj6, Get1, Lca5l, B3galt5, Mx2, A630089N07Rik, ENSMUSG00000023795, Scaf8, Gm21926, Tmem242, Ezr, Rsph3b, Gm49719, Rsph3a, Gm1604a, Mpc1, Pde10a, 1700010I14Rik, 4930452A19Rik, Prkn,
Pacrg, Fam120b, Lnpep, Cldn9, ENSMUSG00000117488, Tedc2, Pkd1, Noxo1, Gfer, Baiap3, Tekt4, Metrn, Gm50367, Jmjd8, Rhbdl1, Wdr90, Wfikkn1, Rab11fip3, Arhgdig, Fam234a, Gm50269, ENSMUSG00000118107, Crebrf, Gm20468, Mir3083,
Syngap1, Pacsin1, Taf11, Gm49801, Anks1, Tcp11, Gm50238, Zfp523, ENSMUSG00000117171, ENSMUSG00000066170, ENSMUSG00000097714, 1700030A11Rik, ENSMUSG00000087693, Fgd2, ENSMUSG00000117575, Btbd9, Gm50240, Gm50244, Gm50248, Tff3, Gm50222, Sik1, Hsf2bp, Rrp1b, ENSMUSG00000097305,
Wiz, ENSMUSG00000084600, Tapbp, Gm19412, Rps18, Vps52, Ring1, Mir219a-1, Gm26940, Mir219c, Brd2, Rnf5, Ppt2, Gm20460, Prrt1, Fkbpl, Gm20461, Dxo, Whr1, Hspa1l, Hspa1a, Msh5, Ddah2, Atp6v1g2, Nfkbil1,
H2-D1, Sfta2, Gtf2h4, Ddr1, ENSMUSG00000086867, Dhx16, Mrps18b, Ppp1r10, Mir1894, Gnl1, Prr3, Rcan2, Enpp5, Spats1, Gm49805, Rsph9, Lrrc73, Abcc10, Mir6976, Mea1, Klhdc3, Cnpy3, Trerf1, Kif6, Dazl,
Tbc1d5, Satb1, ENSMUSG00000103753, Efhb, Sh3gl1, Ubxn6, Plin5, Uhrf1, Safb2, Safb, Micos13, Lonp1, Nrtn, Gtf2f1, ENSMUSG00000109739, Fer, A930002H24Rik, Washc1, Tmem200c, Gm38593, Zbtb14, ENSMUSG00000117069, ENSMUSG00000117053, Gm41611, Lpin2,
Togaram2, Ypel5, Ttc27, Cebpz, Ndufaf7, Srsf7, Ttc39d, Dhx57, Morn2, Zfp36l2, Thada, 4930500A05Rik, Dync2li1, Gm49969, Prepl, Camkmt, Six3, Gm28528, Prkce, Mcfd2, Gm15978, Calm2, Gm50039, Foxn2, Ppp1r21,
Gtf2a1l, Crem, Gm6225, Zeb1, ENSMUSG00000063087, ENSMUSG00000103138, Odad2, Esco1, Snrpd1, Ttr, Gm16090, Rnf138, Nol4, ENSMUSG00000114088, Mapre2, Zfp24, ENSMUSG00000087879, Rit2, Slc25a46, ENSMUSG00000092124, Iws1, Epb41l4a, Fam13b, Nme5, ENSMUSG00000118380,
Ctnna1, Gm50145, Sil1, Gm50149, Spata24, Gm50318, ENSMUSG00000118358, Cystm1, Pcdhb1, Rnf14, Gm23205, Gm50344, Gm15336, ENSMUSG00000084959, Stk32a, Jakmip2, Trim36, ENSMUSG00000103616, Tmed7, Eif1a, Srfbp1, Cep120, Csnk1g3, Marchf3, Camk2a,
Txnl1, Wdr7, Atp8b1, Gm50353, Gm50354, ENSMUSG00000117984, Cxxc1, Dym, Katnal2, Atp5f1a, Haus1, ENSMUSG00000117888, Ppp6r3, Cdk2ap2, Pitpnm1, Ankrd13d, Sptbn2, Ccs, Ccdc87, Bbs1, Brms1, Rin1, Tsga10ip, Mus81, ENSMUSG00000117966,
Malat1, Znhit2, Ehd1, Gm14963, Sf1, ENSMUSG00000079467, Gpr137, Bad, Otub1, Spindoc, Plaat3, Bscl2, Snora57, 1810009A15Rik, Mir5136, Gm49416, Rab3il1, Best1, ENSMUSG00000064032, Dagla, Lrrc10b, Saxo4, Tmem216, Tmem138, Cyb561a3,
Tmem132a, Tmem109, Vps13a, ENSMUSG00000046388, Mir1192, Apba1, Gm50301, Pip5k1bos, Dock8, 4931403E22Rik, Rfx3, Glis3, Ermp1, Atad1, Lipa, Ifit2, Slc16a12, A830019P07Rik, Pde6c, Aldh18a1, Gm27042, Tctn3, Entpd1, Rrp12, Pgam1,
Morn4, Pi4k2a, Got1, Slc25a28, BC037704, Dnmbp, Scd3, Lzts2, Sfxn3, ENSMUSG00000117848, Poll, Dpcd, Kcnip2, Gbf1, 2310034G01Rik, Actr1a, Arl3, Sfxn2, ENSMUSG00000118040, Cnnm2, Neurl1a, Sfr1, ENSMUSG00000092966, Itprip, Cfap58,
Add3, ENSMUSG00000118369, Smndc1, ENSMUSG00000117768, ENSMUSG00000097636, Shoc2, Bbip1, 4930449E18Rik, ENSMUSG00000118178, Eno4, Rab11fip2, ENSMUSG00000091378, ENSMUSG00000043623, Fam204a, Sfxn4, Grk5, Meig1, Suv39h2, ENSMUSG00000104284, Optn, Sec61a2, ENSMUSG00000085818, Usp6nl, ENSMUSG00000118578, Trdmt1,
Hacd1, Stam, Stamos, Dnajc1, Bmi1, 4930426L09Rik, Pip4k2a, Armc3, 4921504E06Rik, Arhgap21, Gm13375, Enkur, Thnsl1, Abi1, Pnpla7, Mrpl41, Nsmf, ENSMUSG00000092845, Cimip2a, Tubb4b, Ajm1, Camsap1, Nacc2, Tmem250, Qsox2
